# PYRROLIDINE DITHIOCARBAMIC ACID, AMMONIUM SALT

Organism: Homo sapiens
Source: DGIdb

Targets (6):
- ALDH1A1 (aldehyde dehydrogenase 1 family member A1): DTC
- EHMT2 (euchromatic histone lysine methyltransferase 2): DTC
- HPGD (15-hydroxyprostaglandin dehydrogenase): DTC
- KCNH2 (potassium voltage-gated channel subfamily H member 2): DTC
- MAPT (microtubule associated protein tau): DTC
- NFE2L2 (NFE2 like bZIP transcription factor 2): DTC
